Organism: Homo sapiens
Source: miEAA, miRWalk GO mature

microRNAs (2):
- hsa-miR-34a-5p
- hsa-miR-504-5p

microRNA set: GO0001661 conditioned taste aversion
